Set: dipeptidyl-peptidase activity
Species: Homo sapiens
Database: Harmonizome dataset GO Molecular Function Annotations 2023
Description: Catalysis of the hydrolysis of N-terminal dipeptides from a polypeptide chain. (Gene Ontology, GO_0008239)
Link: http://amigo.geneontology.org/amigo/term/GO:0008239
Set type: molecular function
Association: gene-molecular function associations from curated gene annotations
Measurement: association by literature curation

Genes (11):
- PRSS16 (serine protease 16)
- CEL (carboxyl ester lipase)
- DPP3 (dipeptidyl peptidase 3)
- NAALAD2 (N-acetylated alpha-linked acidic dipeptidase 2)
- DPP10 (dipeptidyl peptidase like 10)
- DPP7 (dipeptidyl peptidase 7)
- DPP8 (dipeptidyl peptidase 8)
- DPP4 (dipeptidyl peptidase 4)
- DPP9 (dipeptidyl peptidase 9)
- DPP6 (dipeptidyl peptidase like 6)
- PRCP (prolylcarboxypeptidase)
